positive regulation of retrograde transport, endosome to Golgi
Rattus norvegicus, Gene Ontology annotations

Any process that activates or increases the frequency, rate or extent of retrograde transport, endosome to Golgi.

Identifier: GO:1905281
Synonyms: positive regulation of retrograde (endosome to Golgi) transport; up regulation of retrograde (endosome to Golgi) transport; up regulation of retrograde transport, endosome to Golgi; up-regulation of retrograde (endosome to Golgi) transport; up-regulation of retrograde transport, endosome to Golgi; upregulation of retrograde (endosome to Golgi) transport
Parent terms: is a positive regulation of intracellular transport; is a regulation of retrograde transport, endosome to Golgi
Regulates: positively regulates retrograde transport, endosome to Golgi
Aspect: biological process
Evidence codes: IEA electronic annotation; ISO sequence orthology; ISS sequence or structural similarity

Genes annotated directly (1):
- Eipr1 (EARP complex and GARP complex interacting protein 1): involved in, ISS; IEA; ISO
